# vascular endothelial cell

Organism: Homo sapiens
Source: TISSUES (Jensen lab), knowledge channel; confidence from 1 to 5
Aspect: BrendaTissueOBO

Genes annotated directly: confidence 4, UniProtKB-RC (62):
- ESM1 (endothelial cell specific molecule 1)
- PLTP (phospholipid transfer protein)
- CD109 (CD109 molecule)
- SELE (selectin E)
- ZNF419 (zinc finger protein 419)
- CCN2 (cellular communication network factor 2)
- FIBP (FGF1 intracellular binding protein)
- TNFRSF25 (TNF receptor superfamily member 25)
- ZNF71 (zinc finger protein 71)
- CDCA8 (cell division cycle associated 8)
- NDOR1 (NADPH dependent diflavin oxidoreductase 1)
- EIF3M (eukaryotic translation initiation factor 3 subunit M)
- TXNDC17 (thioredoxin domain containing 17)
- CHST1 (carbohydrate sulfotransferase 1)
- RORA (RAR related orphan receptor A)
- NDST1 (N-deacetylase and N-sulfotransferase 1)
- CHST2 (carbohydrate sulfotransferase 2)
- ZNF580 (zinc finger protein 580)
- ECE1 (endothelin converting enzyme 1)
- JAG1 (jagged canonical Notch ligand 1)
- SMAD7 (SMAD family member 7)
- MED6 (mediator complex subunit 6)
- TNFAIP2 (TNF alpha induced protein 2)
- MYLK (myosin light chain kinase)
- S1PR1 (sphingosine-1-phosphate receptor 1)
- NDRG1 (N-myc downstream regulated 1)
- FN1 (fibronectin 1)
- ABI1 (abl interactor 1)
- EMCN (endomucin)
- HERPUD1 (homocysteine inducible ER protein with ubiquitin like domain 1)
- ANGPT2 (angiopoietin 2)
- AKAP12 (A-kinase anchoring protein 12)
- ANXA2 (annexin A2)
- PDSS1 (decaprenyl diphosphate synthase subunit 1)
- PDE4D (phosphodiesterase 4D)
- OTOGL (otogelin like)
- HHIP (hedgehog interacting protein)
- VWF (von Willebrand factor)
- RPL5 (ribosomal protein L5)
- VCAM1 (vascular cell adhesion molecule 1)
- STYX (serine/threonine/tyrosine interacting protein)
- ADD2 (adducin 2)
- FADD (Fas associated via death domain)
- ZRANB1 (zinc finger RANBP2-type containing 1)
- RANBP1 (RAN binding protein 1)
- RIPK1 (receptor interacting serine/threonine kinase 1)
- ARL1 (ARF like GTPase 1)
- P4HA3 (prolyl 4-hydroxylase subunit alpha 3)
- KCNIP2 (potassium voltage-gated channel interacting protein 2)
- SCARF1 (scavenger receptor class F member 1)
- JAM2 (junctional adhesion molecule 2)
- IFITM3 (interferon induced transmembrane protein 3)
- POGLUT2 (protein O-glucosyltransferase 2)
- CDC5L (cell division cycle 5 like)
- ECSCR (endothelial cell surface expressed chemotaxis and apoptosis regulator)
- ACE (angiotensin I converting enzyme)
- BMAL2 (basic helix-loop-helix ARNT like 2)
- POLI (DNA polymerase iota)
- SKIL (SKI like proto-oncogene)
- CFLAR (CASP8 and FADD like apoptosis regulator)
- DGKE (diacylglycerol kinase epsilon)
- ARL4A (ARF like GTPase 4A)

Identifier: BTO:0001854
Parent terms: is a endothelial cell; part of vascular endothelium
Child terms with annotated genes: coronary artery endothelial cell (9); umbilical vein endothelial cell (47)
